# HEMK1

Organism: Homo sapiens
Source: miEAA, miRTarBase mature

microRNAs (15):
- hsa-miR-186-5p
- hsa-miR-3185
- hsa-miR-4311
- hsa-miR-4447
- hsa-miR-4472
- hsa-miR-505-5p
- hsa-miR-548p
- hsa-miR-6751-5p
- hsa-miR-6752-5p
- hsa-miR-6803-5p
- hsa-miR-6835-5p
- hsa-miR-6842-5p
- hsa-miR-6881-5p
- hsa-miR-7110-5p
- hsa-miR-92a-2-5p
